# 4-nitrophenol 2-monooxygenase activity (GO:0018601)

Organism: Rattus norvegicus
Source: miEAA, GO Annotations indirect mature

microRNAs (2):
- rno-miR-132-3p
- rno-miR-212-3p
